Kinase: EEF2K (eukaryotic elongation factor 2 kinase)
Species: Homo sapiens
Database: KEA3, STRING.bind library
Content: physical partners from STRING

Interacting proteins (7):
BTRC, RAE1, SRP14, SRP9, WDFY3, FBXW11, LAP3
